# metalloaminopeptidase activity

Organism: Escherichia coli K-12
Source: Gene Ontology annotations
Aspect: molecular function
Evidence codes: IBA biological aspect of ancestor; IDA direct assay; IEA electronic annotation

Catalysis of the hydrolysis of a single N-terminal amino acid residue from a polypeptide chain by a mechanism in which water acts as a nucleophile, one or two metal ions hold the water molecule in place, and charged amino acid side chains are ligands for the metal ions.

Genes annotated directly (8):
- pepB (aminopeptidase B): enables, IEA
- sgcX (putative endoglucanase with Zn-dependent exopeptidase domain): enables, IBA
- pepP (Xaa-Pro aminopeptidase): enables, IEA
- map (methionine aminopeptidase): enables, IDA PMID:3027045; IEA; IBA
- ypdF (aminopeptidase YpdF): enables, IDA PMID:15901689; IBA
- ypdE (aminopeptidase YpdE): enables, IDA PMID:15901689; IBA
- frvX (peptidase M42 family protein FrvX): enables, IBA
- pepA (aminopeptidase A/I): enables, IEA

Identifier: GO:0070006
Parent terms: is a aminopeptidase activity; is a metalloexopeptidase activity
